syntrophin complex
Mus musculus, Gene Ontology annotations

A protein complex that includes alpha-, beta1-, beta2-syntrophins and syntrophin-like proteins; the syntrophin complex binds to the second half of the carboxy-terminal domain of dystrophin; also associates with neuronal nitric oxide synthase.

Identifier: GO:0016013
Parent terms: is a plasma membrane protein complex; part of dystrophin-associated glycoprotein complex
Aspect: cellular component
Evidence codes: IEA electronic annotation

Genes annotated directly (2):
- Sntg2 (syntrophin, gamma 2): part of, IEA
- Sntg1 (syntrophin, gamma 1): part of, IEA
